Gene list: 2-LTR circle formation
Species: Homo sapiens
Database: Harmonizome dataset Reactome Pathways 2014
Link: http://www.reactome.org/PathwayBrowser/#/R-HSA-164843
Set type: pathway

Genes (7):
BANF1, HMGA1, LIG4, PSIP1, XRCC4, XRCC5, XRCC6
